# RNA polymerase I complex

Organism: Canis lupus familiaris
Source: Gene Ontology annotations
Aspect: cellular component
Evidence codes: IBA biological aspect of ancestor; IEA electronic annotation

RNA polymerase I, one of three nuclear DNA-directed RNA polymerases found in all eukaryotes, is a multisubunit complex; typically it produces rRNAs. Two large subunits comprise the most conserved portion including the catalytic site and share similarity with other eukaryotic and bacterial multisubunit RNA polymerases. The remainder of the complex is composed of smaller subunits (generally ten or more), some of which are also found in RNA polymerase III and others of which are also found in RNA polymerases II and III. Although the core is competent to mediate ribonucleic acid synthesis, it requires additional factors to select the appropriate template.

Genes annotated directly: part of, IBA; IEA (13):
- A0A8I3MSU0
- POLR2H (RNA polymerase II, I and III subunit H)
- POLR1G (RNA polymerase I subunit G)
- POLR1F (RNA polymerase I subunit F)
- LOC119872826 (DNA-directed RNA polymerases I, II, and III subunit RPABC4-like)
- POLR1H (RNA polymerase I subunit H)
- POLR1B (RNA polymerase I subunit B)
- POLR1C (RNA polymerase I and III subunit C)
- POLR1A (RNA polymerase I subunit A)
- POLR2E (RNA polymerase II, I and III subunit E)
- A0A8I3Q7Q0
- POLR2L (RNA polymerase II, I and III subunit L)
- A0A8I3S6K2

Identifier: GO:0005736
Synonyms: DNA-directed RNA polymerase I complex
Parent terms: is a DNA-directed RNA polymerase complex; is a nuclear protein-containing complex; part of nucleolus
